Starmerella bombicola: curated Gene Ontology annotations
Source: UniProt-GOA
Evidence codes: EXP inferred from experiment; IDA direct assay; IMP mutant phenotype

plasma membrane (cellular component, GO:0005886)
- mdr (Sophorolipid transporter): located in, IMP PMID:23516968

O-acetyltransferase activity (molecular function, GO:0016413)
- at (Sophorolipid acetyltransferase): enables, IDA PMID:26298016; enables, IMP PMID:21702032; enables, IMP PMID:39143561

UDP-glucosyltransferase activity (molecular function, GO:0035251)
- ugtB1 (UDP-glucosyltransferase B1): enables, IDA PMID:26298016; enables, IMP PMID:27317616; enables, IMP PMID:21456054
- ugtA1 (UDP-glucosyltransferase A1): enables, IDA PMID:26298016; enables, IDA PMID:24242247; enables, IMP PMID:27317616

carboxylic ester hydrolase activity (molecular function, GO:0052689)
- sble (Sophorolipid transesterase): enables, IDA PMID:38937850; enables, IDA PMID:39143561

long-chain fatty acid omega-1 hydroxylase activity (molecular function, GO:0120319)
- cyp52M1 (Cytochrome P450 52-M1): enables, EXP PMID:24242247; enables, EXP PMID:23516968

long-chain fatty acid omega-hydroxylase activity (molecular function, GO:0102033)
- cyp52E3 (Cytochrome P450 52-E3): enables, IDA PMID:24242247
- cyp52N1 (Cytochrome P450 52-N1): enables, IDA PMID:24242247
- cyp52M1: enables, EXP PMID:23516968; enables, IDA PMID:24242247

sophorolipid biosynthetic process (biological process, GO:0140377)
- at: involved in, IDA PMID:39143561; involved in, IDA PMID:26298016; involved in, IMP PMID:21702032
- sble: involved in, IDA PMID:38937850; involved in, IDA PMID:39143561
- ugtB1: involved in, IDA PMID:26298016; involved in, IMP PMID:27317616; involved in, IMP PMID:21456054
- mdr: involved in, IMP PMID:23516968
- ugtA1: involved in, IDA PMID:24242247; involved in, IDA PMID:26298016; involved in, IMP PMID:27317616
- cyp52M1: involved in, IDA PMID:24242247; involved in, IMP PMID:23516968
